# embryonic cell lineage variant

Organism: Caenorhabditis elegans
Source: WormBase phenotype annotations

The descendants of an embryonic precursor cell exhibit altered developmental programs compared to their counterparts in control animals.

Genes whose perturbation gives this phenotype (5):
- oma-1 (CCCH-type zinc finger protein oma-1): (allele) WBPaper00005930
- skn-4: (allele) WB:WBVar01429512
- sptf-1 (Specificity protein transcription factor 1): (allele) WBPaper00066565
- xnd-1 (X chromosome NonDisjunction factor): (allele) WBPaper00048566
- zen-4 (Kinesin-like protein): (allele) WBPaper00031507

Further genes annotated to more specific terms (47):
ufd-1, glp-1, hlh-6, T24C4.5, smk-1, rfc-4, elb-1, Y18D10A.29, xpo-1, ale-1, F44B9.8, gsk-3, mdt-30, lsy-25, pole-2, mex-3, emb-24, cdc-25.1, pie-1, unc-3, end-1, lag-1, tlf-1, skn-1, unc-37,
lat-1, div-1, unc-32, wrm-1, cdc-25.2, T04A8.7, apx-1, Y70G10A.3, apr-1, mom-2, kin-19, cdk-9, lit-1, cdc-48.2, sld-5, pop-1, rfc-3, end-3, pole-1, lrr-1, Y39G10AR.11, mex-1

Identifier: WBPhenotype:0000824
Parent terms: is a lineage variant
Child terms with annotated genes: pace of P lineage defective early emb (18); AB lineage variant (12); C lineage variant (7); E lineage variant (15); MS lineage variant (5); D lineage variant (2)
